# sodium ion import across plasma membrane

Organism: Danio rerio
Source: ZFIN single-gene phenotypes, by affected structure or process
Aspect: biological process

The directed movement of sodium ions from outside of a cell, across the plasma membrane and into the cytosol.

Genes whose perturbation gives this phenotype (4):
- atp6v1aa (ATPase H+ transporting V1 subunit Aa): (increased occurrence) WT + MO1-atp6v1aa ZDB-PUB-191220-6
- cldnb (claudin b): (increased process quality) WT + MO1-cldnb ZDB-PUB-130211-14
- gcm2 (GCM transcription factor 2): (increased occurrence) AB + MO5-gcm2 ZDB-PUB-130830-12
- rhcgb (Rh family C glycoprotein b): (increased occurrence) rhcgb<ot202/ot202> ZDB-PUB-191220-6

Identifier: GO:0098719
Synonyms: sodium import; sodium ion import into cell
Parent terms: is a sodium ion transmembrane transport; is a inorganic cation import across plasma membrane
